Organism: Macaca mulatta
Source: Gene Ontology annotations
Aspect: biological process
Evidence codes: IBA biological aspect of ancestor; IEA electronic annotation; ISS sequence or structural similarity

Genes annotated directly (6):
- DEFB118 (defensin beta 118): involved in, IEA; ISS
- KNG1 (kininogen 1): involved in, IEA; IBA
- PLXNB1 (plexin B1): involved in, IBA; IEA
- PLXNB2 (plexin B2): involved in, IBA
- PLXNC1 (plexin C1): involved in, IBA
- PLXND1 (plexin D1): involved in, IBA

Genes annotated directly: involved in, IEA (20):
ACVRL1, ADAM10, ANGPT1, CDH13, DUSP1, DUSP22, EPHA4, EPHB2, ERBB3, FBLN1, HRG, LPXN, MDK, MIA3, PDE3B, PLXNB3, PODXL, RASA1, RND1, SEMA4D

Further genes annotated to more specific terms (166):
A0A1D5QGH4, A0A5F8AGB5, ABCA12, ACER2, ACTN4, ADAM15, ADAMTS18, ADIPOQ, ADTRP, AJAP1, AKNA, AKT1, ALOX12, ANXA1, AP1AR, APOA1, APOD, ARG1, ARG2, ARHGAP6, ASCL2, B4GALNT2, BMP2, BMP4, BMP6,
BTLA, C1QTNF1, CAPN2, CBFB, CBL, CBLB, CCL21, CCL28, CD274, CD300A, CD69, CD9, CDH1, CDSN, CEBPB, CORO1C, CRTAM, CSK, CTLA4, CTSG, CYP1B1, DAPL1, DLC1, DLG5, DMTN,
drb1, EFNA1, EMCN, EPCAM, EPHA2, FGL1, FOXJ1, FOXP3, FYN, FZD4, FZD7, GCNT2, GDPD2, GLI3, GLMN, GPNMB, GTPBP4, HAVCR2, HFE, HOXA7, IFNB1, IFNL1, IHH, IL10, IL1RN,
IL2, IL4I1, ILDR2, IRF1, ITGB1BP1, JAG1, JAM3, KANK1, KLF4, LAG3, LAPTM5, LAX1, LGALS3, LILRB1, LOC100427967, LOC106993942, LOXL3, MAD2L2, MAMU-E, MAPK7, MELTF, MMP12, MPIG6B, MYADM, MYOC,
NEXMIF, NF2, NOTCH1, NOTCH4, OMA1, PAG1, PDCD1, PDCD1LG2, PHLDB2, PLA2G2A, PLA2G2D, PLA2G2F, PLA2G5, PLET1, PPARA, PRKAR1A, PRKCD, PRKG1, PRNP, PTPN11, PTPN22, PTPRC, RAB40C, RC3H1, RC3H2,
RCC2, RGCC, RHOA, RNF7, RUNX3, SDC4, SEMA3E, SEMA6A, SERPINE1, SERPINE2, SH2B3, SMAD7, SOCS1, SOCS5, SPI1, SPOCK1, SPRY4, STAT5A, SWAP70, TARM1, TBX21, TGFB1, THBS1, TIGIT, TIPE2,
TMEM131L, TMX1, TNFRSF14, TNFRSF21, TRPV4, TWSG1, UFL1, VEGFA, VSIG4, VSIR, VTCN1, WNK1, WNT1, ZBTB7B, ZC3H12A, ZC3H8

GO term: negative regulation of cell adhesion
Any process that stops, prevents, or reduces the frequency, rate or extent of cell adhesion.
Identifier: GO:0007162
Synonyms: down regulation of cell adhesion; down-regulation of cell adhesion; downregulation of cell adhesion
Parent terms: is a regulation of cell adhesion; is a negative regulation of cellular process
Regulates: negatively regulates cell adhesion
Child terms with annotated genes: negative regulation of cell adhesion involved in substrate-bound cell migration (1); negative regulation of cell-substrate adhesion (41); negative regulation of cell-cell adhesion (129); negative regulation of cell adhesion mediated by integrin (10); negative regulation of cell adhesion involved in sprouting angiogenesis (1)
